hereditary systemic amyloidosis 2
Homo sapiens, DISEASES (Jensen lab), knowledge channel; confidence from 1 to 5

An amyloidosis that is characterized by the abnormal deposition of amyloid proteins that is located in the visceral organs, primarily the kidneys.

Identifier: DOID:0050636
Synonyms: AMYLD2; amyloidosis 8; amyloidosis VIII; familial renal amyloidosis; familial visceral amyloidosis; FAMILIAL VISCERAL AMYLOIDOSIS, OSTERTAG TYPE
Parent terms: is a autosomal dominant disease; is a Familial Amyloidosis

Genes annotated directly: confidence 4, AmyCo (21):
ACTB, ALB, APCS, APOA1, APOA2, APOA4, APOC2, APOC3, APOE, AZGP1, B2M, DCD, EEF1A1, FGA, HBB, HBZ, LACRT, LECT2, LYZ, SERPINA1, TTR
